# Hepatorenal Syndrome

Organism: Homo sapiens
Source: DisGeNET, all sources
Class: Disease or Syndrome

Score 0.3 or more (2):
- HMOX1 (heme oxygenase 1)
- EDN1 (endothelin 1)

Score 0.1 to 0.3 (2):
TLR4, TNF

Score below 0.1, mostly text-mined (21):
ALB, DDI2, ATN1, HARS1, SRSF5, HGS, CST3, LCN2, ADM, CSF3, IGFBP7, CXCL10, ITPR1, TIMP2, TYR, VCAM1, NR1I2, RAPGEF5, MIR146A, MIR21, MIR210

UMLS: C0019212
